Organism: Schizosaccharomyces pombe
Source: Gene Ontology annotations
Aspect: molecular function
Evidence codes: IBA biological aspect of ancestor; IC inferred by curator; IEA electronic annotation; NAS non-traceable author statement

Genes annotated directly (5):
- hht1 (histone H3 h3.1): enables, IC; IEA; IBA
- hhf3 (histone H4 h4.3): enables, NAS; IC; IEA; IBA
- hhf1 (histone H4 h4.1): enables, NAS; IC; IEA; IBA
- hht2 (histone H3 h3.2): enables, IC; IEA; IBA
- hhf2 (histone H4 h4.2): enables, NAS; IC; IEA; IBA

Genes annotated directly: enables, IEA; IBA (6):
- cnp1 (centromere-specific histone H3 CENP-A)
- hta1 (histone H2A alpha)
- htb1 (histone H2B Htb1)
- hta2 (histone H2A beta)
- hht3 (histone H3 h3.3)
- pht1 (histone H2A.Z-like protein Pht1)

GO term: structural constituent of chromatin
The action of a molecule that contributes to the structural integrity of chromatin.
Identifier: GO:0030527
Parent terms: is a structural molecule activity
